microRNA set: positive regulation of interleukin-10 biosynthetic process
Species: Homo sapiens
Database: miEAA, miRPathDB GO Biological process mature

microRNAs (1):
hsa-miR-125b-5p
